PMC2704572__F1
Homo sapiens, Harmonizome dataset PFOCR Pathway Figure Associations 2023

Complement effectors generated during activation contribute to various mechanisms that limit tumor growth (Pathway Figure Optical Character Recognition, )

Study: PMC2704572
Link: https://pfocr.wikipathways.org/figures/PMC2704572__F1.html
Set type: pathway

Genes (7):
- MASP2 (MBL associated serine protease 2)
- C4B (complement C4B (Chido/Rodgers blood group))
- C4A (complement C4A (Chido/Rodgers blood group))
- MASP1 (MBL associated serine protease 1)
- C3 (complement C3)
- C2 (complement C2)
- C5 (complement C5)
